Organism: Homo sapiens
Source: Enrichr library ARCHS4 TFs Coexp
Set type: genes whose expression correlates most with the named gene across public RNA-seq samples
Resource: http://amp.pharm.mssm.edu/archs4

Genes (299):
AASS, ABHD12B, AC005307.3, AC010878.3, AC133551.1, ACCSL, ACTL8, ADAD1, ADH5, ADM, AHCY, AL109927.1, AL590762.7, ALG1L15P, ANKRD18CP, APELA, ARB2BP, ARID3B, AURKA, AURKC, BAG4, BBS9, BECN2, BEND4, BNIP3P17,
BRDT, BTG4, BUB1, BUB1B, C11orf40, C13orf42, C19orf84, C4orf51, CCDC138, CCNB1, CCNB3, CCNE1, CCNYL1, CCT3, CCT4, CCT8, CDCA2, CDCA5, CDK7, CEBPZ, CELA1, CENPU, CFAP58, CHEK1, CHRNA6,
CKS1B, CLDN19, CNMD, COX7B2, CSE1L, CSNK2A1, CTC-260E6.12, CTD-2553L13.7, CTSV, CYP2S1, DCAF4L1, DCAF4L2, DCPH1, DDX43, DFFBP1, DLGAP5, DMRTB1, DNAJC15, DNMT1, DNMT3B, DPPA2, DPPA3, DPPA3P2, DPPA4, DPPA5,
DTL, DUXA, EBLN1, EIF1AX, EIF2S3, ESRP1, EXOSC9, EZHIP, FAM162B, FAM222B, FGD6, FKBP6, FOXH1, FOXR1, FZD5, FZD7, GDF9, GEMIN5, GIP, GLDC, GRPR, H1-1, H1-8, HDGFL1, HELLS,
HESX1, HHLA1, IGF2BP1, IGF2BP3, ILF2, IWS1, JARID2, KHDC1L, KHDC1P1, KHDC3L, KLF11, KLF17, KNOP1, KNTC1, KPNA7, L1TD1, LARGE2, LGR4, LIN28A, LRR1, LRRK1, LTV1, LYPD6B, MAD2L1, MAEL,
MAGOH, MCC, MGME1, MIS18A, MKRN6P, MORF4L1, MSH2, MSH6, MTA3, MYF5, NAA11, NAA25, NANOG, NCAPH, NIF3L1, NLRP13, NLRP2, NLRP4, NLRP9, NOLC1, NOP58, OOEP, OOSP2, OPN1SW, OR3A2,
OR6W1P, OSTC, OTX2, PABPN1L, PAIP1P1, PAK1IP1, PCNA, PDCL3, PDHA1, PDPN, PHC1, PLAC8L1, PODXL, POU5F1, PPAT, PPIL1, PPRC1, PRAMEF15, PRAMEF17, PRAMEF18, PRAMEF19, PRAMEF22, PRAMEF25, PRAMEF26, PRAMEF27,
PRAMEF4, PRAMEF6, PRDM14, PRDX1, PRIM1, PROSER1, PRPF40A, PSMA2, PSMB5, PTTG1, RAD51AP1, RAD54B, RAN, RB1CC1, RBM46, RBMY1A1, RBMY1J, RBPMS2, REC114, REST, RFC4, RMND1, RNF34, RP1-253B10.1, RP11-1217F2.22,
RP11-236P24.1, RP11-402P6.15, RP11-432M8.17, RP11-501C14.7, RP11-554D14.4, RP11-673D15.7, RP11-757G14.3, RP11-829H16.5, RP11-88I21.1, RP11-93M12.1, RP13-726E6.2, RPL23AP36, RPL39L, RRAS2, RTRAF, S100A13, SAE1, SALL4, SARNP, SBNO1, SEMA6A, SEPHS1, SGO1, SINHCAF, SKA3,
SKIL, SLC16A1, SLC2A3, SLC6A5, SLC7A3, SLF1, SMC3, SMS, SNAI1P1, SNX5, SOX15, SPDL1, SPMIP9, SSB, SSX4, SSX4B, SUMO1, SYT6, TAF4B, TCL1A, TEAD4, TECTA, TENT5B, TERF1, TET1,
TGIF2, TICRR, TMEM135, TPRX1, TPRX2, TRIM60, TRIM71, TRIM75, TRIM77, TSPYL6, TTK, TUBB7P, TUBB8B, TUBB8P10, TUBB8P7, TUBB8P8, TUBBP5, TULP3, UGP2, UNG, USP28, USP44, VN1R42P, VN1R87P, VRTN,
WDHD1, WEE2, XPO5, XRCC5, ZAR1, ZC2HC1B, ZFP42, ZIK1, ZNF208, ZNF280A, ZNF486, ZNF597, ZNF649, ZNF676, ZNF723, ZNF730, ZNF732, ZNF813, ZNF826P, ZNF840P, ZNF850, ZNF90, ZP4, ZSCAN5B

Gene list: ZNF560 human tf ARCHS4 coexpression
